# GO0050665 hydrogen peroxide biosynthetic process

Organism: Rattus norvegicus
Source: miEAA, miRWalk GO mature

microRNAs (1):
rno-miR-145-5p
